# Notch signaling pathway involved in regulation of secondary heart field cardioblast proliferation (GO:0003270)

Organism: Mus musculus
Source: miEAA, GO Annotations indirect mature

microRNAs (8):
mmu-miR-146a-5p, mmu-miR-34a-3p, mmu-miR-146a-3p, mmu-miR-34c-5p, mmu-miR-380-3p, mmu-miR-139-5p, mmu-miR-34a-5p, mmu-miR-146b-5p
